# PMC6514289 F1

Organism: Homo sapiens
Source: Enrichr library PFOCR Pathways 2023
Set type: genes read from a pathway figure of a published paper
Resource: https://pfocr.wikipathways.org/

Genes (10):
CES2H, CES2, CYP2B6, CYP1A2, CYP2C9, CYP2B10, CYP2C19, CYP2C65, AADAC, CYP2C66

Study: PMC6514289
